ectodermal dysplasia 11B
Xenopus laevis, Alliance of Genome Resources disease annotations

A hypohidrotic ectodermal dysplasia that has material basis in homozygous or compound heterozygous mutation in the EDARADD gene on chromosome 1q42-q43.

Identifier: DOID:0111654
Synonyms: ECTD11B; ectodermal dysplasia 11B, hypohidrotic/hair/tooth type, autosomal recessive
Parent terms: is a autosomal recessive disease; is a hypohidrotic ectodermal dysplasia
Evidence codes: IEA electronic annotation

Associated genes (2):
- edaradd.L (EDAR associated via death domain L homeolog): implicated via orthology, IEA based on EDARADD (Hsa)
- edaradd.S (EDAR associated via death domain S homeolog): implicated via orthology, IEA based on EDARADD (Hsa)
